# CDK4

Organism: Homo sapiens
Source: miEAA, TransmiR Transcription factors precursor

microRNAs (2):
- hsa-mir-141
- hsa-mir-146b
